Organism: Homo sapiens
Source: Enrichr library PFOCR Pathways 2023
Set type: genes read from a pathway figure of a published paper
Resource: https://pfocr.wikipathways.org/

Genes (151):
KDR, HLA-DOA, RNASE2A, GBP2, CSF2, GBP3, IL15, JUN, SLFN12, ETV5, CD40, IFNA1, OAS3, INHBA, TRIM21, HIVEP2, MYD88, RNASE2, CHI3L1, GPR183, IL18RAP, PML, IRF9, IFIT2, IFNB1,
MAF, MMP12, IRF4, TLR1, CCR3, PF4, PSMB8, MCM10, IL12A, GJA1, VCAN, DIO2, IFNA7, SERPINB1A, IFNA9, VCAM1, IFNA11, CD9, REL, RXRA, SLFN9, PLSCR1, GBP4, LTF, PRTN3,
MX1, AK4, IFNA16, IL12B, SLC28A2, IFNA5, IRF7, PROCR, MET, MX2, IFNAB, OLR1, CH25H, RNASE2B, CSF2RB, ITGA4, ITGB5, H2-OA, IFITM2, SELE, CCND2, ZFP36L2, NOS2, HP, IFNA14,
SLFN8, IL18, CCL12, GPR84, MYC, MMP9, SLFN4, CCL7, ISG20, DHX58, PSMB9, DAXX, KMO, GBP11, IFNA13, IL10, ELANE, USP18, NOCT, RSAD2, THBS1, SELL, CFB, IFNA15, TREML2,
CEBPA, MARCKS, ADAR, BATF, PLAU, IFNA4, CMPK2, IL20, IFNA2, STAT4, FLT3, IL27, KYNU, IFNA6, STAT2, HDC, SLFN12L, GADD45A, JAG1, CSF3, PIM2, CD28, APOE, CCL2, ARL4C,
IRF1, ALCAM, GADD45B, IFNA12, IGFBP4, IKBKE, ANGPTL2, CSF2RBP1, GAB1, DUSP16, CTSC, SERPINE1, LCN2, GBP10, DUSP8, STAT1, CP, OASL, SERPINB1, GBP9, SLFN13, GBP6, SERPINB9, IL1B, HGF,
NLRC5

Set: PMC7808269 F5
Study: PMC7808269
